Gene set: PMC2536868__F7
Species: Homo sapiens
Database: Harmonizome dataset PFOCR Pathway Figure Associations 2024
Description: Pathways for major lipid metabolism (Pathway Figure Optical Character Recognition, )
Study: PMC2536868
Link: https://pfocr.wikipathways.org/figures/PMC2536868__F7.html
Set type: pathway
Association: protein-pathway associations extracted from figures in published literature
Measurement: association by literature curation

Genes (16):
FADS1, FDPS, AGPAT3, AACS, PC, PMVK, FADS2, ACLY, FAS, GPAM, SQLE, ACE, CRAT, DGAT1, LSS, NSDHL
